# SLC4A11

Organism: Homo sapiens
Source: Harmonizome dataset Pathway Commons Protein-Protein Interactions
Set type: interacting protein
Association: protein-protein associations from low-throughput or high-throughput protein-protein interaction data
Measurement: association by data aggregation

solute carrier family 4, sodium borate transporter, member 11. This gene encodes a voltage-regulated, electrogenic sodium-coupled borate cotransporter that is essential for borate homeostasis, cell growth and cell proliferation. Mutations in this gene have been associated with a number of endothelial corneal dystrophies including recessive corneal endothelial dystrophy 2, corneal dystrophy and perceptive deafness, and Fuchs endothelial corneal dystrophy. Multiple transcript variants encoding different isoforms have been described. [provided by RefSeq, Mar 2010] (NCBI Entrez Gene Database, 83959)

Genes (1):
UBC

Link: http://www.ncbi.nlm.nih.gov/gene/83959
